microRNA set: MAF
Species: Homo sapiens
Database: miEAA, TransmiR Transcription factors precursor

microRNAs (106):
- hsa-mir-603
- hsa-mir-202
- hsa-mir-5047
- hsa-mir-8083
- hsa-mir-10393
- hsa-mir-320a
- hsa-mir-548x
- hsa-mir-11399
- hsa-mir-3138
- hsa-mir-4666b
- hsa-mir-3193
- hsa-mir-3180-1
- hsa-mir-548t
- hsa-mir-4651
- hsa-mir-6732
- hsa-mir-5571
- hsa-mir-6514
- hsa-mir-501
- hsa-mir-6866
- hsa-mir-6770-1
- hsa-mir-2054
- hsa-mir-6859-4
- hsa-mir-636
- hsa-mir-4314
- hsa-mir-4647
- hsa-mir-5188
- hsa-mir-6823
- hsa-mir-105-2
- hsa-mir-6515
- hsa-mir-6867
- hsa-mir-554
- hsa-mir-615
- hsa-mir-3937
- hsa-mir-376b
- hsa-mir-500a
- hsa-mir-23a
- hsa-mir-3085
- hsa-mir-3921
- hsa-mir-3670-2
- hsa-mir-3180-2
- hsa-mir-6511a-1
- hsa-mir-6077
- hsa-mir-188
- hsa-mir-3191
- hsa-mir-10522
- hsa-mir-3188
- hsa-mir-6848
- hsa-mir-1244-1
- hsa-mir-105-1
- hsa-mir-8063
- hsa-mir-934
- hsa-mir-612
- hsa-mir-376a-1
- hsa-mir-218-1
- hsa-mir-6775
- hsa-mir-486-1
- hsa-mir-654
- hsa-mir-581
- hsa-mir-7705
- hsa-mir-24-2
- hsa-mir-300
- hsa-mir-6779
- hsa-mir-27a
- hsa-mir-5700
- hsa-mir-1185-1
- hsa-mir-4473
- hsa-mir-4521
- hsa-mir-568
- hsa-mir-3680-1
- hsa-mir-3153
- hsa-mir-500b
- hsa-mir-8089
- hsa-mir-4296
- hsa-mir-4671
- hsa-mir-767
- hsa-mir-4728
- hsa-mir-4638
- hsa-mir-4639
- hsa-mir-653
- hsa-mir-196a-1
- hsa-mir-3185
- hsa-mir-137
- hsa-mir-4270
- hsa-mir-362
- hsa-mir-489
- hsa-mir-3170
- hsa-mir-548a-1
- hsa-mir-376c
- hsa-mir-3688-2
- hsa-mir-339
- hsa-mir-3190
- hsa-mir-532
- hsa-mir-4648
- hsa-mir-4500
- hsa-mir-3156-3
- hsa-mir-7-3
- hsa-mir-3912
- hsa-mir-508
- hsa-mir-3200
- hsa-mir-1302-1
- hsa-mir-376a-2
- hsa-mir-2682
- hsa-mir-3137
- hsa-mir-3670-1
- hsa-mir-6805
- hsa-mir-3064
